# response to isolation stress

Organism: Homo sapiens
Source: Gene Ontology annotations
Aspect: biological process
Evidence codes: IEA electronic annotation

Any process that results in a change in state or activity of a cell or an organism (in terms of movement, secretion, enzyme production, gene expression, etc.) as a result of a lack of contact with other members of the same species.

Genes annotated directly: involved in, IEA (5):
HSP90AA1 KRAS NAPEPLD SOD2 TNF

Identifier: GO:0035900
Synonyms: response to social isolation
Parent terms: is a multicellular organismal response to stress
